Structure: dermal system
Species: Xenopus tropicalis
Database: Alliance of Genome Resources curated wild-type expression
Description: The set of organs forming the outermost layer of the body, comprising the skin and its appendages.
Identifier: XAO:0000176
Parent terms: is a anatomical system

Genes expressed here (63):
- itln1 (intelectin 1): (NF stage 33 and 34, RNA in situ) PMID:21183475; (NF stage 27 to 29/30, RNA in situ) PMID:30205038
- nup188 (nucleoporin 188kDa): (NF stage 19, RNA in situ) PMID:21282601
- npm1 (nucleophosmin (nucleolar phosphoprotein B23, numatrin)): (NF stage 39, RNA in situ) PMID:22275214
- itpkb (inositol-trisphosphate 3-kinase B): (NF stage 23 to 29/30, RNA in situ) PMID:23776233; (NF stage 32, RNA in situ) PMID:23776233; 3 more
- mcidas (multiciliate differentiation and DNA synthesis associated cell cycle protein): (NF stage 27 to 29/30, RNA in situ) PMID:30205038
- mchr1 (melanin concentrating hormone receptor 1): (NF stage 66, RNA in situ) PMID:24662390
- amelx (amelogenin X-linked): (NF stage 66, RNA in situ) PMID:23480373
- hand1 (heart and neural crest derivatives expressed 1): (NF stage 28, RNA in situ) PMID:28359808
- fgfr4 (fibroblast growth factor receptor 4): (NF stage 28, RNA in situ) PMID:19322767
- srd5a1 (steroid-5-alpha-reductase, alpha polypeptide 1 (3-oxo-5 alpha-steroid delta 4-dehydrogenase alpha 1)): (NF stage 32, RNA in situ) PMID:18472403
- nap1l1 (nucleosome assembly protein 1 like 1): (NF stage 18, RNA in situ) PMID:19210784
- bop1 (BOP1 ribosomal biogenesis factor): (NF stage 15, RNA in situ) PMID:21089078
- foxa1 (forkhead box A1): (NF stage 18, RNA in situ) PMID:12508233
- bambi (BMP and activin membrane-bound inhibitor): (NF stage 13 to 14, RNA in situ) PMID:15737935
- fgf23 (fibroblast growth factor 23, gene 1): (NF stage 23, RNA in situ) PMID:19322767; (NF stage 23 to 28, RNA in situ) PMID:19322767
- wnt9b (Wnt family member 9B): (NF stage 27, RNA in situ) PMID:17436276
- foxi1 (forkhead box I1): (NF stage 22, RNA in situ) PMID:21183475
- parg (poly(ADP-ribose) glycohydrolase): (NF stage 23, RNA in situ) PMID:23351225
- katnal2 (katanin p60 subunit A-like 2): (NF stage 15, RNA in situ) PMID:30096282
- cpne1 (copine I): (NF stage 24, RNA in situ) PMID:30165493
- dusp4 (dual specificity phosphatase 4): (NF stage 19, RNA in situ) PMID:18472403
- kazn (kazrin, periplakin interacting protein): (NF stage 18, RNA in situ) PMID:18498100; (NF stage 26, RNA in situ) PMID:18498100
- ddx43 (DEAD-box helicase 43): (NF stage 17 to 18, RNA in situ) PMID:21089078
- mical2 (microtubule associated monooxygenase, calponin and LIM domain containing 2): (NF stage 14, RNA in situ) PMID:21183475; (NF stage 27, RNA in situ) PMID:21183475; 1 more
- krt34 (keratin 34): (juvenile frog stage, RNA in situ) PMID:38499530
- krt12.4 (Keratin 12, gene 4): (NF stage 13 to 14, RNA in situ) PMID:15737935; (NF stage 24, RNA in situ) PMID:30165493; 1 more
- pacrg (parkin co-regulated): (NF stage 32, RNA in situ) PMID:23351225; (NF stage 23, RNA in situ) PMID:23351225; 2 more
- foxj1 (forkhead box J1): (NF stage 28 to 29/30, RNA in situ) PMID:27593162; (NF stage 27 to 29/30, RNA in situ) PMID:30205038
- sox7 (SRY-box 7): (NF stage 20 to 33/34, RNA in situ) PMID:18472403
- csnk2b (casein kinase 2 beta): (NF stage 9 to 10, RNA in situ) PMID:21089078; (NF stage 20 to 21, RNA in situ) PMID:21089078; 1 more
- fgf7 (fibroblast growth factor 7): (NF stage 35 and 36, RNA in situ) PMID:19322767
- ndrg2 (NDRG family member 2): (NF stage 24, RNA in situ) PMID:26864492; (NF stage 22 to 28, RNA in situ) PMID:26864492; 1 more
- ccdc85c (coiled-coil domain containing 85C): (NF stage 24, RNA in situ) PMID:21089078; (NF stage 17 to 18, RNA in situ) PMID:21089078
- KIAA0586 (KIAA0586): (NF stage 29 and 30, RNA in situ) PMID:18472403
- bmp7.2 (bone morphogenetic protein 7, gene 2): (NF stage 16, RNA in situ) PMID:30165493
- twist2 (twist family bHLH transcription factor 2): (NF stage 53 to 60, RNA in situ) PMID:16470627; (NF stage 51, RNA in situ) PMID:16470627; 1 more
- dnah9 (dynein, axonemal, heavy chain 9): (NF stage 27 to 29/30, RNA in situ) PMID:30205038; (NF stage 28, RNA in situ) PMID:32631816
- slc16a3 (solute carrier family 16 member 3): (NF stage 27, RNA in situ) PMID:21183475
- slc26a4.3 (solute carrier family 26 member 4 gene 3): (NF stage 27, RNA in situ) PMID:21183475
- hoxc13 (homeobox C13): (juvenile frog stage, RNA in situ) PMID:38499530
- rspo3 (R-spondin 3): (NF stage 28 to 35/36, RNA in situ) PMID:25156440
- tyr (tyrosinase): (NF stage 33 and 34, RNA in situ) PMID:27595926
- col3a1 (collagen, type III, alpha 1 (Ehlers-Danlos syndrome type IV, autosomal dominant)): (NF stage 19 to 29/30, RNA in situ) PMID:26774488
- atp6v1a (ATPase H+ transporting V1 subunit A): (NF stage 17 to 18, RNA in situ) PMID:21183475; (NF stage 22, RNA in situ) PMID:21183475; 4 more
- rfx2 (regulatory factor X2): (NF stage 27 to 29/30, RNA in situ) PMID:30205038
- krt59 (keratin 59): (juvenile frog stage, RNA in situ) PMID:38499530
- nek2l (NIMA-related kinase 2 like): (NF stage 18, RNA in situ) PMID:21282601
- evpl (envoplakin): (NF stage 16, RNA in situ) PMID:30165493
- dyrk1a (dual specificity tyrosine-(Y)-phosphorylation regulated kinase 1A): (NF stage 20, RNA in situ) PMID:32467234; (NF stage 32, RNA in situ) PMID:32467234; 1 more
- atp6v1e1 (ATPase, H+ transporting, lysosomal 31kDa, V1 subunit E1): (NF stage 24, RNA in situ) PMID:30165493
- smagp (small cell adhesion glycoprotein): (NF stage 18, RNA in situ) PMID:19210784
- id2 (inhibitor of DNA binding 2): (NF stage 18, RNA in situ) PMID:19210784
- dct (dopachrome tautomerase): (NF stage 35 and 36, RNA in situ) PMID:18721802; (NF stage 33 and 34, RNA in situ) PMID:27595926; 2 more
- atp6v1g1 (ATPase, H+ transporting, lysosomal 13kDa, V1 subunit G1): (NF stage 27, RNA in situ) PMID:21183475
- otogl2 (otogelin-like 2): (NF stage 40 to 66, RNA in situ) PMID:29311327
- tp63 (tumor protein p63): (NF stage 24, RNA in situ) PMID:30165493
- greb1 (growth regulating estrogen receptor binding 1): (NF stage 19, RNA in situ) PMID:21282601
- tuba1cl.3 (tubulin alpha 1c like, gene 3): (NF stage 27, RNA in situ) PMID:21183475; (NF stage 32, RNA in situ) PMID:26546114
- pa2g4 (proliferation-associated 2G4): (NF stage 17 to 18, RNA in situ) PMID:21089078; (NF stage 14, RNA in situ) PMID:21089078; 1 more
- fgfr3 (fibroblast growth factor receptor 3 (achondroplasia, thanatophoric dwarfism)): (NF stage 40, RNA in situ) PMID:19322767; (NF stage 35 and 36, RNA in situ) PMID:19322767; 1 more
- atp6v0d1 (ATPase, H+ transporting, lysosomal 38kDa, V0 subunit d1): (NF stage 27, RNA in situ) PMID:21183475
- fgfr1 (fibroblast growth factor receptor 1): (NF stage 40, RNA in situ) PMID:19322767
- mmp7 (matrix metallopeptidase 7): (NF stage 18 to 23, RNA in situ) PMID:18594023
